Organism: Homo sapiens
Source: Enrichr library DSigDB
Set type: genes related to a drug: targets, kinase assay hits, perturbation signatures and literature links
Resource: http://tanlab.ucdenver.edu/DSigDB/DSigDBv1.0/

Genes (18):
- CYP2C9 (cytochrome P450 family 2 subfamily C member 9)
- CYP2C19 (cytochrome P450 family 2 subfamily C member 19)
- REN (renin)
- CYP2D6 (cytochrome P450 family 2 subfamily D member 6 (gene/pseudogene))
- IL12B (interleukin 12B)
- CYP3A4 (cytochrome P450 family 3 subfamily A member 4)
- TDP1 (tyrosyl-DNA phosphodiesterase 1)
- ADRB1 (adrenoceptor beta 1)
- IL12A (interleukin 12A)
- CYP3A5 (cytochrome P450 family 3 subfamily A member 5)
- RELA (RELA proto-oncogene, NF-kB subunit)
- SLC22A1 (solute carrier family 22 member 1)
- ABCB1 (ATP binding cassette subfamily B member 1)
- CYP1A2 (cytochrome P450 family 1 subfamily A member 2)
- KCNK10 (potassium two pore domain channel subfamily K member 10)
- KCNK2 (potassium two pore domain channel subfamily K member 2)
- NFKB1 (nuclear factor kappa B subunit 1)
- SLC22A4 (solute carrier family 22 member 4)

Set: diltiazem CTD 00005836
